microRNA set: 3' overhang single-stranded DNA endodeoxyribonuclease activity (GO:1990599)
Species: Mus musculus
Database: miEAA, GO Annotations indirect mature

microRNAs (15):
- mmu-miR-105
- mmu-miR-302b-3p
- mmu-miR-295-3p
- mmu-miR-294-3p
- mmu-miR-291a-3p
- mmu-miR-3474
- mmu-miR-302d-3p
- mmu-miR-3110-5p
- mmu-miR-5127
- mmu-miR-1981-5p
- mmu-miR-3113-5p
- mmu-miR-1971
- mmu-miR-302a-3p
- mmu-miR-150-5p
- mmu-miR-5125
